GAPO syndrome
Rattus norvegicus, Alliance of Genome Resources disease annotations

A syndrome characterized by growth retardation, alopecia, pseudoanodontia and ocular manifestations that has material basis in homozygous or compound heterozygous mutation in the ANTXR1 gene on chromosome 2p13.3.

Identifier: DOID:0112249
Synonyms: GAPOS; growth delay-alopecia-pseudoanodontia-optic atrophy syndrome; Growth Retardation, Alopecia, Pseudoanodontia and Optic Atrophy; Odontotrichomelic Syndrome; tetramelic deficiencies, ectodermal dysplasia, deformed ears, and other abnormalities
Parent terms: is a autosomal recessive disease; is a anodontia; is a syndrome; is a Hereditary Optic Atrophies; is a Growth Disorders; is a alopecia
Evidence codes: IEA electronic annotation

Associated genes (1):
- Antxr1 (ANTXR cell adhesion molecule 1): implicated via orthology, IEA based on ANTXR1 (Hsa)
